GO term: exocyst
Species: Candida tropicalis MYA-3404
Database: Gene Ontology annotations
Description: A vesicle tethering complex peripherally associated with the plasma membrane that determines where vesicles dock and fuse. At least eight complex components are conserved between yeast and mammals.
Identifier: GO:0000145
Synonyms: exocyst complex; Sec6/8 complex
Parent terms: is a vesicle tethering complex; part of cell cortex
Aspect: cellular component
Evidence codes: IEA electronic annotation

Genes annotated directly (3):
- SEC15 (Rab GTPase-binding exocyst subunit): part of, IEA
- SEC8 (exocyst subunit): part of, IEA
- EXO70 (GTP-Rho binding exocyst subunit): part of, IEA
